Melanocyte Of skin - Skin
Homo sapiens, Enrichr library HuBMAP ASCTplusB augmented 2022

Set type: marker genes of a cell type
Resource: https://hubmapconsortium.github.io/ccf-asct-reporter/

Genes (101):
ACKR1, ADAMTS17, ADCY2, AIF1L, ANXA8, ANXA8L1, AVPR2, AZGP1, BCAN, BIRC7, BTK, C19orf33, CA14, CADM3, CAPN3, CASQ2, CDH19, CHL1, CHRM1, CLDN5, COL17A1, CRISPLD1, CRTAC1, CTXND1, CYSLTR2,
DCT, DIPK1C, DSG3, EDNRB, EFCC1, ENTREP1, ERBB3, FAM78B, FCGR2B, FGFBP1, FGFBP2, FOXD3, FXYD6, GJB1, GJB5, GJC3, GPM6B, GPR143, GPR87, GREB1, IGSF11, IRF4, IRX6, KCNA2, KCNJ13,
KRT16, KRT16P6, KRT17, KRT6A, KRT6B, LAMC3, LGI3, LINGO1, LPL, MCF2L, MIA, MLANA, OCA2, P2RX7, PCSK2, PDLIM3, PKNOX2, PKP3, PLEKHH1, PLP1, PLVAP, PMEL, PMP2, RAMP3, RASGEF1C,
ROPN1B, RRAGD, RXRG, S100A14, S100A2, S100B, SFN, SFTPC, SLC24A5, SLC45A2, SLITRK2, SORBS1, SORCS1, SOX10, SOX5, SPRR1B, ST3GAL6, TFF3, TMPRSS5, TNS4, TRIM63, TRPM1, TUBB4A, TYR, TYRP1,
WNK2
